Organism: Homo sapiens
Source: Harmonizome dataset Pathway Commons Protein-Protein Interactions
Set type: interacting protein
Association: protein-protein associations from low-throughput or high-throughput protein-protein interaction data
Measurement: association by data aggregation

Genes (864):
BIRC3, RB1, HNRNPAB, SUMO1, AP2A1, JUP, H1-1, FLNA, BTRC, GAPDH, TRAF6, PTPN18, HSPA9, IRAK1, REL, DDX21, YWHAE, PLEKHA5, NEK4, GTF2I, PSMD3, PHLDB2, TNK1, RPN2, EPHA7,
STXBP4, SIKE1, IARS1, NCK1, PIGK, RPL19, MTMR3, PTK2B, RPS19, KIF11, GLMN, TRIM27, PPL, TNIP3, RBL2, FRYL, MAPK8, ATP5F1B, EEF1G, TRIM41, GAPVD1, ARG1, NME7, NIP7, KRT10,
CSNK1D, SNX18, EPS8, KRT78, CCDC85C, TMX1, EWSR1, RPL18A, ENTR1, PSMC1, GNL3, GOLGA2, FGR, ACOX1, KRT4, HSPB1, RPA1, TFG, KRT7, CCT4, GAK, RAD50, FLII, TAOK1, OBSL1,
CCT6A, TXLNB, RPL18, RPL13A, PRPF4, YWHAZ, KIT, FBF1, PDIA4, TCP1, RPL4, KRT13, CLPTM1L, FXR2, RPS21, TUBB, STK33, EZR, RPL13, ULK3, PLK1, STT3A, TJP2, WEE1, SIPA1L1,
ACTN4, EIF3D, NONO, CTNNB1, DOK2, RPL3, RPL27A, INSR, PKN3, MPDZ, APBA3, RB1CC1, PSMA7, ABL1, CDK13, KARS1, TXLNA, XPO1, PABPC1, TP53BP2, NACA4P, CEP192, MAP2K2, PRRC2A, STK3,
NAT10, ATP5F1A, MAPK10, COPB2, EPPK1, PLEC, GSK3A, ALDOA, RPLP1, PHKG2, PTPN11, KRT16, DYNC1LI1, PLEKHG1, CAMK2A, TRIM28, SRPK1, SF3A1, TMED9, PSMC4, CDC42BPG, ARFGEF2, RBM15, JCAD, TRAF3IP2,
ATR, TRAF2, DYNC1I2, RPS12, MPHOSPH9, MST1R, MAPK6, RPL7A, RBBP5, FBXO22, RIPK2, APC, ARAF, MAGED1, SYNCRIP, MAPK3, BMP2K, SORBS1, ATF2, LIMK2, CDK3, TNFAIP3, SMC2, PKN1, BCAP31,
CCP110, CALCOCO2, DYNLL1, DOK1, RIGI, CLTC, PTBP1, DSG1, MAP4K5, LGALS3BP, GOLGB1, CCT8, EIF3G, HSBP1, YIPF5, HSPA4, SEC16A, MAP3K4, CALR, DDX41, TNRC6B, IGF2BP3, COPB1, MERTK, SURF4,
PFKP, EPHB3, RPS11, ATG16L1, PDZD11, RPS28, RPS16, XRCC6, RNF31, DDX3X, HNRNPA1, XRN2, FYN, TMED10, COPE, PSMB4, RBL1, EIF3J, ALB, DNAJC13, NCK2, ADAM28, JAK1, SIPA1L2, EIF4ENIF1,
LIMK1, SNRPE, MARK1, MET, MTPAP, RARS1, GPRC5A, SPR, ANXA2, NTRK1, FBXO3, COQ8A, TUBA1B, KRT77, GRAMD1A, KRT2, GANAB, LARP4B, HSPH1, TRAIP, CALM1, PSMB1, PRPF19, GEMIN5, RCN2,
LIMA1, SAFB, RPL7, TANK, CGN, CCT7, LSM14A, ECPAS, PRKAA1, CSNK1A1, SUB1, ANXA1, CSNK2A1, ATP2A2, HNRNPM, GSN, PHB1, YWHAQ, DDX20, PKMYT1, ATG9A, MAP3K2, BRD3, CDK7, HECTD1,
SPTAN1, TRAF3, EEF2, DDB1, MAPK15, HSPA1B, S100A9, PIM1, TESK2, GOLGA3, NFKB2, EPHB4, PAK4, HNRNPUL1, RPL27, HSP90B1, RANGAP1, PRKAB2, MAP2K1, CSNK1G1, IKBKB, RRBP1, VCP, RPS6KA6, RPL8,
MAP3K11, TLR4, MAP3K1, CNNM3, DIABLO, EXOSC10, SLC39A14, RPS14, RPL17, EIF5A2, DTX4, LATS2, MAP1B, PPP1R13B, MAVS, IDS, ACSL3, DYNC1LI2, IKBKE, HNRNPH1, PRKAG1, TP53BP1, SNRPD3, SPICE1, FASN,
ACACB, TOMM70, RPS20, PSMD4, EEA1, ADCK1, SMC3, NFATC4, MAP4K2, CEP72, RPL37A, CAMK2G, LAMB2, MTOR, CAPRIN1, IQGAP1, PRKACA, RPL24, IFI16, FLNB, ACVR2B, HNRNPA3, PPP6C, CAT, DLAT,
TNK2, STT3B, MPP1, OFD1, SF3B3, RPL5, ALDH9A1, KRT15, DLST, UTRN, HEBP1, MAP1LC3B, TBKBP1, LARP1, DCK, ARHGEF2, NACA, HNRNPA2B1, CDK5, BTK, SIK2, ALK, PUF60, TEC, MYBBP1A,
RASSF8, TYK2, HACD3, DSP, TMED2, BMPR1A, RPL14, SKP1, AFF4, TAX1BP1, CLK1, CAMK2D, ALYREF, SAFB2, APOB, EFTUD2, MNAT1, HDAC1, PPP6R1, NEK9, MATR3, HSP90AA1, TUBB4B, NFKBIE, MAP4K3,
CHUK, NPC1, PSMC2, SSB, TREX1, COL8A1, TNPO1, FAM193A, ABCC1, VDAC1, DHX15, RELA, CSNK2B, RPS29, PSMC3, RPS6KA1, EIF2AK4, RPS6, RPS26, RPS27, SNRPA1, SGPL1, ACOX3, CCNT1, EIF3L,
SF3B2, USP54, FUS, DHX9, ANAPC1, TICAM1, RPS6KA3, ANP32A, MIB2, ASAH1, CEP85, ACVR1B, HM13, SPTBN1, EP300, GCN1, PSMA6, CAMK1D, RAD21, ALPK3, SMC4, INPPL1, HTATSF1, KRT6B, GFPT1,
HNRNPL, NSUN2, TPR, MLLT1, KRT18, DNAJC10, PRPF6, HNRNPUL2, BLK, UBR5, CDK1, KRT1, XIAP, SHKBP1, TXLNG, MYL6, AAK1, EIF3A, PKM, MAGI1, MSH6, LYN, USP10, HNRNPK, CSNK2A2,
AMOTL1, TNIK, MARK3, HIPK1, SACK1A, PLK4, PRDX1, IPO7, TGFBR1, PROS1, LIN7C, MAP3K3, RBBP7, CDC37, MARK2, PLEKHA7, STAU1, HNRNPU, AGRN, MOB1A, AZI2, RPL15, TNFRSF14, SMARCA4, PRKCQ,
MBOAT7, SQSTM1, MCM6, HMMR, RACK1, CCDC191, RPS7, RPSA, KRT8, STK16, RPL35A, SNRNP40, CNKSR2, RPS5, PRKCD, RPL22, KTN1, SACK1H, KRT80, AP2B1, CSNK1A1L, PSMC5, COPA, PSMD12, AHNAK,
ADK, RPS18, ABL2, ATP5F1C, FMR1, EGFR, ROCK2, PTPN13, PRPF8, LMNA, MAP3K14, DSC1, SGK1, DST, AKT1, STX11, KRT9, NDUFS1, CSE1L, DYNC1H1, PRKCA, PRKAG2, ALDH3A2, HNRNPD, RPL30,
EIF3H, MLEC, YWHAG, DDR1, AHRR, ANKRD28, EIF4G1, SRC, FAM120A, ATG13, NUMA1, S100A8, MAPK14, EIF2AK1, RAN, SIPA1L3, MDN1, APP, CDK12, DDX5, CDC5L, TLR3, CYLD, PRKCSH, TNIP1,
STK10, ACACA, PIP4K2C, NINL, RANBP2, RPL10, RPS10, XRCC5, ACVR1, TNF, STING1, CPAP, HDAC6, RPL10A, DNAJB1, RPS25, MYH9, DCD, TGM3, ACTL6A, PPIA, ATM, KRI1, PTPN14, ACAD11,
MRE11, MTREX, QARS, TUBA1C, PPP1R9A, NOP2, PRMT1, CREBBP, AIMP2, RUVBL2, TUBB4A, SHC1, ATAD3B, EEF1D, KRT17, CDK2, SRRM2, CAVIN1, NCKAP5L, CHMP2A, TMEM259, HMGB1, KRT14, ZBP1, LIMD1,
UBA52, RPS24, SYK, CUL1, EPHB2, NRF1, LRRC47, CAD, GYS1, RPLP0, CDK9, STK4, UBC, PRKAA2, PRKD2, CSK, RPS6KA4, C2CD5, FLG2, TUBA4A, KCTD17, LZTS2, PPP2R1B, NIN, RPS3,
IKBKG, KRT73, H4C6, ILF3, NOTCH1, SNRNP200, YBEY, EIF3B, RPS2, PALS1, PALS2, TTN, BRAF, RADIL, PSMA2, EIF3E, AIMP1, RNH1, ACOT8, RPL11, MELK, POLR1C, ENO1, AXL, RUVBL1,
HCK, ABCD3, ANAPC7, HSP90AB1, FGFR1, CHLSN, NFKB1, PSMD1, RPL23, HERC2, SERBP1, NEK11, RPL12, HRNR, AURKA, GRWD1, ANKRD44, PPP6R3, HNRNPDL, PDPK1, NLK, HSPD1, ILF2, NOTCH2, TAOK3,
RPS9, RPA2, EPHA5, DARS1, RPN1, HTRA2, EIF3C, LARS1, ELAVL1, FER, ZNF384, BCR, NUAK1, ANAPC5, PATJ, MARK4, PKN2, RPLP0P6, RNF11, TCHP, HSPA5, N4BP1, NEDD4, TMEM94, KIAA1671,
PARD3, KLB, PSMD2, YWHAB, SLK, RPS6KA2, GEMIN4, CSPP1, SF3B4, GRIP1, CCT5, PSMD13, TLR9, CSNK1E, EPHA2, MAPK1, TUBB3, PKP4, CAMKK2, MIB1, PDHB, KPNB1, IGF2BP1, ABRAXAS2, YES1,
PELI1, AURKB, RPS4X, NAP1L1, LDHB, PRKCG, RPS23, POLR1A, RPS15A, DYRK1A, PRKCB, IGF1R, RPL23A, CNTROB, RPS8, HNRNPR, NLRP4, SERPINB12, SMCR8, PSMC6, LYZ, YWHAH, ACTB, TRAF1, RPS3A,
THOC2, SNRPB2, PSMA4, GSK3B, EPHB1, SRP14, PLEKHA1, TUBA3C, NUCLEOLIN, CSNK1G2, SFPQ, SPEG, EIF3F, PIK3C2A, PRKAB1, LTN1, NQO2, HNRNPC, BIRC2, KIAA1549, UPF1, MAPK9, OPTN, HSPA8, SIK3,
MVP, CSNK1G3, NCOA2, CAMK2B, DCTPP1, PDHA1, LETM1, CCT3, PTK2, STRAP, PRKDC, IRF3, IRF7, AGO2, DDOST, AP2M1, CDC42BPA, SEC61A1, HSD17B4, CKAP4, GIGYF1, GLDC, PABPC4, MARS1, HNRNPF,
EXOC2, SMC1A, PSMD11, STAT6, CCDC47, EIF3I, YBX1, FUBP3, PPP1R9B, RBMX, G3BP1, CCT2, NFKBIA, KRT19, CPVL, SSX2IP, SRP9, EPRS1, RPL31, ZNF326, MBP, KRT5, RPS13, RPL6, FES,
NPM1, AMOT, IRF5, PPP6R2, KRT6A, CCNH, MIPOL1, BRD4, SNRPD2, ITGB4, TJP1, SF3B1, PDE4A, JAK2

Set: TBK1
TANK-binding kinase 1. The NF-kappa-B (NFKB) complex of proteins is inhibited by I-kappa-B (IKB) proteins, which inactivate NFKB by trapping it in the cytoplasm. Phosphorylation of serine residues on the IKB proteins by IKB kinases marks them for destruction via the ubiquitination pathway, thereby allowing activation and nuclear translocation of the NFKB complex. The protein encoded by this gene is similar to IKB kinases and can mediate NFKB activation in response to certain growth factors. [provided by RefSeq, Oct 2010] (NCBI Entrez Gene Database, 29110)
Link: http://www.ncbi.nlm.nih.gov/gene/29110
